thiotepa
Homo sapiens, DSigDB

Evidence: ChEMBL activity

Targets (2):
- EHMT2 (euchromatic histone lysine methyltransferase 2): Potency 7943.3 nM
- HPGD (15-hydroxyprostaglandin dehydrogenase): Potency 10000.0 nM
